# regulation of DNA recombination

Organism: Homo sapiens
Source: miEAA, miRPathDB GO Biological process mature

microRNAs (6):
- hsa-miR-548at-5p
- hsa-miR-21-5p
- hsa-miR-503-3p
- hsa-miR-34a-5p
- hsa-miR-223-3p
- hsa-miR-187-3p
